Set: Norovirus Hu/Norwalk/20135/2009/VNM protein p48 (gene: POL)
Species: Homo sapiens
Database: Enrichr library Virus-Host PPI P-HIPSTer 2020
Set type: human proteins that interact, or are predicted to interact, with a virus or viral protein
Resource: http://phipster.org/

Genes (46):
- APP (amyloid beta precursor protein)
- ARHGEF11 (Rho guanine nucleotide exchange factor 11)
- ARHGEF4 (Rho guanine nucleotide exchange factor 4)
- ARRB2 (arrestin beta 2)
- BAG3 (BAG cochaperone 3)
- BRCA1 (BRCA1 DNA repair associated)
- CD8A (CD8 subunit alpha)
- CDK2 (cyclin dependent kinase 2)
- DAAM1 (dishevelled associated activator of morphogenesis 1)
- DIAPH1 (diaphanous related formin 1)
- EGFR (epidermal growth factor receptor)
- ELAVL1 (ELAV like RNA binding protein 1)
- ENAH (ENAH actin regulator)
- EP300 (EP300 lysine acetyltransferase)
- ESR1 (estrogen receptor 1)
- EVL (Enah/Vasp-like)
- EZR (ezrin)
- FASLG (Fas ligand)
- FBXO11 (F-box protein 11)
- FMNL1 (formin like 1)
- FN1 (fibronectin 1)
- GRB2 (growth factor receptor bound protein 2)
- GSK3B (glycogen synthase kinase 3 beta)
- HSP90AA1 (heat shock protein 90 alpha family class A member 1)
- HSP90AB1 (heat shock protein 90 alpha family class B member 1)
- HSPA5 (heat shock protein family A (Hsp70) member 5)
- ITGA4 (integrin subunit alpha 4)
- LILRB1 (leukocyte immunoglobulin like receptor B1)
- MEX3C (mex-3 RNA binding family member C)
- MSN (moesin)
- PDE4D (phosphodiesterase 4D)
- PFAS (phosphoribosylformylglycinamidine synthase)
- RAPH1 (Ras association (RalGDS/AF-6) and pleckstrin homology domains 1)
- RBM15 (RNA binding motif protein 15)
- SNRPE (small nuclear ribonucleoprotein polypeptide E)
- SRC (SRC proto-oncogene, non-receptor tyrosine kinase)
- SRPK2 (SRSF protein kinase 2)
- STAT1 (signal transducer and activator of transcription 1)
- STAT3 (signal transducer and activator of transcription 3)
- TARS1 (threonyl-tRNA synthetase 1)
- TP53 (tumor protein p53)
- TRIB3 (tribbles pseudokinase 3)
- VARS1 (valyl-tRNA synthetase 1)
- VCAM1 (vascular cell adhesion molecule 1)
- WASF1 (WASP family member 1)
- YLPM1 (YLP motif containing 1)
